Organism: Homo sapiens
Source: DisGeNET, all sources
Class: Disease or Syndrome

Score below 0.1, mostly text-mined (26):
- IL2 (interleukin 2)
- IL6 (interleukin 6)
- TNF (tumor necrosis factor)
- IL1B (interleukin 1 beta)
- MUC1 (mucin 1, cell surface associated)
- MUC7 (mucin 7, secreted)
- TLR2 (toll like receptor 2)
- CD14 (CD14 molecule)
- CRP (C-reactive protein)
- CST1 (cystatin SN)
- ACE (angiotensin I converting enzyme)
- DRD2 (dopamine receptor D2)
- CXCL8 (C-X-C motif chemokine ligand 8)
- IL10 (interleukin 10)
- IL13 (interleukin 13)
- KRT7 (keratin 7)
- NGF (nerve growth factor)
- SLC6A4 (solute carrier family 6 member 4)
- TAC1 (tachykinin precursor 1)
- TAL1 (TAL bHLH transcription factor 1, erythroid differentiation factor)
- THAS (thoracoabdominal syndrome)
- TRPV1 (transient receptor potential cation channel subfamily V member 1)
- ARTN (artemin)
- KLK13 (kallikrein related peptidase 13)
- SCLY (selenocysteine lyase)
- ATF7IP (activating transcription factor 7 interacting protein)

Disease: Burning Mouth Syndrome
UMLS: C0006430
